Transcription factor: KLF15 (KLF transcription factor 15)
Species: Homo sapiens
Database: ChEA3 tissue library, muscle
Content: genes co-expressed with the factor in samples of this tissue

Co-expressed genes (300):
MKNK2, PLEKHF1, PLIN5, CPT1B, PERM1, UBAC1, LDHD, RORC, TOB2, MAOB, PTPN3, AKAP1, ALDH1L1, SESN1, RPL3L, RNF157, HHATL, UBE2QL1, PER1, KCNJ11, SLC38A3, ANKRD23, ADSS1, KCNA7, USP2,
MBP, P2RY2, COQ8A, PPP1R1A, TCAP, PYGM, CBX7, TRIM54, ACSS2, RILP, PARVB, GPR157, COX10, SCN1B, COX6A2, DNAJB5, ADHFE1, DVL1, C22orf39, HADHB, EEPD1, ASB8, UCKL1, ACADS, KCNT1,
MACROD1, ASB10, GPT, FEM1A, NMNAT3, MOCS1, ECHDC3, EEF1A2, PLPP7, CNKSR1, CKMT2, PRKCQ, NEURL1, ACSS1, TRIM7, SIRT5, FXYD1, OGDH, MYOZ1, TMOD4, HYAL1, CAMK2B, EPM2A, FAM107A, MYLK2,
SLC29A2, GPT2, UBE2D4, MAPT, FAM50B, CRAT, ANK1, EZH1, DUSP26, SGCG, MLXIPL, SLC2A4, TFEB, COQ9, DBNDD2, CRY2, TMEM38A, PEBP4, IDH2, IMPA2, TMEM143, ALDH5A1, ST6GALNAC2, PGAM2, KLHL38,
ACAT1, SEMA6C, TADA2B, PFKFB1, SLC25A4, COQ10A, ACADVL, ATP1A2, PHKG1, CEP85, SYNPO, ANKRD9, ESRRA, CLIC5, IPO13, MYOT, KIF1C, ART1, CHCHD3, HJV, PPM1B, MOB3C, ARX, GAMT, TMEM52,
FITM1, TBX1, MAPK12, NDUFB10, LRRC20, SATB1, TCEA3, DGLUCY, MYOZ3, CHRNA10, PACSIN3, STAT5B, PGM1, DUSP29, TLE1, THRB, ASB2, PDK2, RXRA, SDHA, PPM1J, RGMA, GOT2, MAF1, RPUSD4,
VPS4A, CLCN1, TEF, IL17D, SMCO1, FOXO4, SLC25A42, PLCD4, FHL3, DYRK1B, MEF2D, DNAJB6, C1orf21, ST3GAL3, NDRG2, DCUN1D2, FBXO31, CRYAB, GPD1L, FYCO1, GKAP1, SNRNP35, IDI2, NOL3, SLC47A1,
CAMK2G, TSPAN7, ILRUN, KBTBD12, COQ7, DCAF8, CYTH1, ACO2, CAMK2A, PANK4, NFATC1, C19orf47, LBX1, POU6F1, KCNJ12, LINGO4, UBE2D1, CIART, PLA2G4F, C10orf71, LRRC2, TUBA8, EPS15L1, AGPAT3, STIM1,
DENND4B, TRIP10, HADH, PFKM, RASA4, TNNT1, KLHL34, CNNM4, LRRC14B, CLCN4, SLC25A12, ZNF784, LMOD3, SEMA4D, ENDOG, SUOX, ENO3, ACHE, CLUH, CUTC, SPSB3, ARRDC2, PRKN, MFN2, EIF4E3,
CHCHD10, DUSP3, ICAM2, JPH1, ZNF76, CACNG6, FAM220A, S100A1, SLC27A1, TRAPPC9, DCAF11, ANKRD40, C19orf12, CAND2, RBFOX1, BCL6, OSBPL1A, UQCC1, CIPC, MYL2, UCP3, RAF1, CA4, PPP1R3F, PTP4A3,
ECH1, TMEM201, DUSP13B, VWA7, HPN, RNF123, VDAC3, DUSP28, ENSA, SGCA, STAC3, CACNG1, FBP2, FUNDC2, CACNA1S, TOB1, PROB1, POLR3E, SNAI3, VSIG10, ART3, ARHGEF10L, SAMM50, CASTOR3P, DEXI,
DCAF6, SMTNL2, PHYH, SCN4A, BDH1, RILPL1, MRPS18B, DNAJA3, APOBEC2, MN1, ASB12, ECSIT, SRRD, KCNS3, NOS1, FBXW4, GYS1, KEAP1, DHRS7C, CASQ1, GOT1, TAPT1, GMPR, KAT8, ASB16
